immune dysregulation, neurodevelopmental defects, and colitis
Rattus norvegicus, Alliance of Genome Resources disease annotations

A physical disorder characterized by eye and brain abnormalities, inflammatory bowel disease, immune dysregulation, and other developmental issues that has material basis in homozygous or compound heterozygous mutation in the ITGAV gene on chromosome 2q32.

Identifier: DOID:0070720
Synonyms: IDNDC
Parent terms: is a autosomal recessive disease; is a physical disorder
Evidence codes: IEA electronic annotation

Associated genes (1):
- Itgav (integrin subunit alpha V): implicated via orthology, IEA based on ITGAV (Hsa)
